Manic
Homo sapiens, DisGeNET, curated associations

UMLS: C0338831
Class: Mental or Behavioral Dysfunction

Associated genes (78):
- BDNF (brain derived neurotrophic factor): score 0.39; CTD; 2 papers
- SLC6A4 (solute carrier family 6 member 4): score 0.35; CTD; 2 papers
- GSK3B (glycogen synthase kinase 3 beta): score 0.34; CTD; 1 papers
- AKR1C4 (aldo-keto reductase family 1 member C4): score 0.32; CTD; 1 papers
- COMT (catechol-O-methyltransferase): score 0.32; CTD; 1 papers
- NR3C1 (nuclear receptor subfamily 3 group C member 1): score 0.32; CTD; 1 papers
- SHANK3 (SH3 and multiple ankyrin repeat domains 3): score 0.32; PSYGENET; 1 papers
- GRK3 (G protein-coupled receptor kinase 3): score 0.31; CTD; 1 papers
- CCK (cholecystokinin): score 0.31; PSYGENET; 1 papers
- NCAN (neurocan): score 0.31; CTD; 1 papers
- GRIK2 (glutamate ionotropic receptor kainate type subunit 2): score 0.31; CTD; 1 papers
- HSPA4 (heat shock protein family A (Hsp70) member 4): score 0.31; PSYGENET; 1 papers
- ME2 (malic enzyme 2): score 0.31; PSYGENET; 1 papers
- PREP (prolyl endopeptidase): score 0.31; PSYGENET; 1 papers
- SHANK2 (SH3 and multiple ankyrin repeat domains 2): score 0.31; CTD; 1 papers
- STAB1 (stabilin 1): score 0.31; PSYGENET; 1 papers
- ADCY2 (adenylate cyclase 2): score 0.30; CTD; 1 papers
- ADD3 (adducin 3): score 0.30; CTD; 1 papers
- ANK3 (ankyrin 3): score 0.30; CTD; 3 papers
- CACNA1C (calcium voltage-gated channel subunit alpha1 C): score 0.30; CTD; 4 papers
- CACNA1D (calcium voltage-gated channel subunit alpha1 D): score 0.30; CTD; 1 papers
- CD47 (CD47 molecule): score 0.30; CTD; 1 papers
- DNAH8 (dynein axonemal heavy chain 8): score 0.30; PSYGENET; 2 papers
- DRD1 (dopamine receptor D1): score 0.30; CTD; 1 papers
- DRD5 (dopamine receptor D5): score 0.30; CTD; 1 papers
- GAD1 (glutamate decarboxylase 1): score 0.30; CTD; 1 papers
- GAD2 (glutamate decarboxylase 2): score 0.30; CTD; 1 papers
- GRIN2A (glutamate ionotropic receptor NMDA type subunit 2A): score 0.30; CTD; 1 papers
- GSK3A (glycogen synthase kinase 3 alpha): score 0.30; CTD; 1 papers
- HTR2A (5-hydroxytryptamine receptor 2A): score 0.30; CTD; 1 papers
- INS (insulin): score 0.30; CTD; 1 papers
- ITIH1 (inter-alpha-trypsin inhibitor heavy chain 1): score 0.30; CTD; 1 papers
- MTHFR (methylenetetrahydrofolate reductase): score 0.30; CTD; 1 papers
- NDUFV2 (NADH:ubiquinone oxidoreductase core subunit V2): score 0.30; CTD; 1 papers
- NTRK1 (neurotrophic receptor tyrosine kinase 1): score 0.30; CTD; 1 papers
- NTRK2 (neurotrophic receptor tyrosine kinase 2): score 0.30; CTD; 1 papers
- PC (pyruvate carboxylase): score 0.30; CTD; 1 papers
- PDE4B (phosphodiesterase 4B): score 0.30; CTD; 1 papers
- SERPINA1 (serpin family A member 1): score 0.30; CTD; 1 papers
- POMC (proopiomelanocortin): score 0.30; CTD; 2 papers
- POU3F2 (POU class 3 homeobox 2): score 0.30; CTD; 1 papers
- RELN (reelin): score 0.30; CTD; 3 papers
- PVALB (parvalbumin): score 0.30; CTD; 1 papers
- RPS6KA2 (ribosomal protein S6 kinase A2): score 0.30; CTD; 1 papers
- S100B (S100 calcium binding protein B): score 0.30; CTD; 2 papers
- SCN2A (sodium voltage-gated channel alpha subunit 2): score 0.30; CTD; 1 papers
- CCL2 (C-C motif chemokine ligand 2): score 0.30; PSYGENET; 1 papers
- SLC5A3 (solute carrier family 5 member 3): score 0.30; CTD; 1 papers
- SNAP25 (synaptosome associated protein 25): score 0.30; CTD; 1 papers
- SP4 (Sp4 transcription factor): score 0.30; CTD; 1 papers
- SRPK2 (SRSF protein kinase 2): score 0.30; CTD; 1 papers
- STK4 (serine/threonine kinase 4): score 0.30; CTD; 1 papers
- TAC1 (tachykinin precursor 1): score 0.30; CTD; 1 papers
- TACR1 (tachykinin receptor 1): score 0.30; CTD; 1 papers
- TRPC3 (transient receptor potential cation channel subfamily C member 3): score 0.30; CTD; 1 papers
- TRPM2 (transient receptor potential cation channel subfamily M member 2): score 0.30; CTD; 1 papers
- TSHB (thyroid stimulating hormone subunit beta): score 0.30; CTD; 1 papers
- BHLHE40 (basic helix-loop-helix family member e40): score 0.30; CTD; 1 papers
- FADS2 (fatty acid desaturase 2): score 0.30; CTD; 1 papers
- ZNF592 (zinc finger protein 592): score 0.30; CTD; 1 papers
- TRANK1 (tetratricopeptide repeat and ankyrin repeat containing 1): score 0.30; CTD; 1 papers
- HDAC5 (histone deacetylase 5): score 0.30; CTD; 1 papers
- CPLX2 (complexin 2): score 0.30; CTD; 1 papers
- CPLX1 (complexin 1): score 0.30; CTD; 1 papers
- NTNG1 (netrin G1): score 0.30; CTD; 1 papers
- RIMS1 (regulating synaptic membrane exocytosis 1): score 0.30; CTD; 1 papers
- SSBP2 (single stranded DNA binding protein 2): score 0.30; CTD; 1 papers
- TENM4 (teneurin transmembrane protein 4): score 0.30; CTD; 1 papers
- PLEKHO1 (pleckstrin homology domain containing O1): score 0.30; CTD; 1 papers
- MRPS33 (mitochondrial ribosomal protein S33): score 0.30; CTD; 1 papers
- ZCCHC2 (zinc finger CCHC-type containing 2): score 0.30; CTD; 1 papers
- PACS1 (phosphofurin acidic cluster sorting protein 1): score 0.30; CTD; 1 papers
- FSTL5 (follistatin like 5): score 0.30; CTD; 1 papers
- STARD9 (StAR related lipid transfer domain containing 9): score 0.30; CTD; 1 papers
- LMAN2L (lectin, mannose binding 2 like): score 0.30; CTD; 1 papers
- NTNG2 (netrin G2): score 0.30; CTD; 1 papers
- DIXDC1 (DIX domain containing 1): score 0.30; CTD; 1 papers
- THSD7A (thrombospondin type 1 domain containing 7A): score 0.30; CTD; 1 papers
